Organism: Homo sapiens
Source: miEAA, GO Annotations indirect mature

microRNAs (4):
- hsa-let-7c-5p
- hsa-miR-149-5p
- hsa-miR-744-5p
- hsa-let-7b-5p

microRNA set: positive regulation of adenylate cyclase-activating adrenergic receptor signaling pathway (GO:0071879)
